# Malat1

Organism: Mus musculus
Source: miEAA, NPInter mature

microRNAs (236):
mmu-miR-103-3p, mmu-miR-106a-5p, mmu-miR-106b-5p, mmu-miR-107-3p, mmu-miR-10a-5p, mmu-miR-10b-5p, mmu-miR-1192, mmu-miR-1193-3p, mmu-miR-1197-3p, mmu-miR-1224-5p, mmu-miR-1251-5p, mmu-miR-128-3p, mmu-miR-129-2-3p, mmu-miR-1298-5p, mmu-miR-130b-3p, mmu-miR-133b-3p, mmu-miR-133c, mmu-miR-134-5p, mmu-miR-135a-5p, mmu-miR-135b-5p, mmu-miR-136-5p, mmu-miR-137-3p, mmu-miR-138-5p, mmu-miR-139-5p, mmu-miR-140-5p,
mmu-miR-141-3p, mmu-miR-142a-3p, mmu-miR-143-3p, mmu-miR-144-3p, mmu-miR-146a-5p, mmu-miR-146b-5p, mmu-miR-149-5p, mmu-miR-151-3p, mmu-miR-153-3p, mmu-miR-154-5p, mmu-miR-155-5p, mmu-miR-15a-5p, mmu-miR-15b-5p, mmu-miR-16-5p, mmu-miR-17-5p, mmu-miR-181a-5p, mmu-miR-181b-5p, mmu-miR-181c-5p, mmu-miR-181d-5p, mmu-miR-182-5p, mmu-miR-183-5p, mmu-miR-185-5p, mmu-miR-186-5p, mmu-miR-188-5p, mmu-miR-18a-5p,
mmu-miR-18b-5p, mmu-miR-1907, mmu-miR-190a-5p, mmu-miR-190b-5p, mmu-miR-192-5p, mmu-miR-1928, mmu-miR-193a-3p, mmu-miR-193b-3p, mmu-miR-194-5p, mmu-miR-1949, mmu-miR-195a-5p, mmu-miR-1961, mmu-miR-1962, mmu-miR-196a-5p, mmu-miR-196b-5p, mmu-miR-199a-5p, mmu-miR-199b-5p, mmu-miR-19a-3p, mmu-miR-19b-3p, mmu-miR-1a-3p, mmu-miR-200a-3p, mmu-miR-200c-3p, mmu-miR-202-5p, mmu-miR-204-5p, mmu-miR-205-5p,
mmu-miR-206-3p, mmu-miR-208a-3p, mmu-miR-20a-5p, mmu-miR-20b-5p, mmu-miR-211-5p, mmu-miR-215-5p, mmu-miR-216a-5p, mmu-miR-216b-5p, mmu-miR-217-5p, mmu-miR-218-5p, mmu-miR-22-3p, mmu-miR-24-3p, mmu-miR-25-3p, mmu-miR-28a-5p, mmu-miR-290a-5p, mmu-miR-291a-3p, mmu-miR-292a-5p, mmu-miR-293-5p, mmu-miR-294-3p, mmu-miR-295-3p, mmu-miR-296-5p, mmu-miR-299a-5p, mmu-miR-299b-3p, mmu-miR-29b-3p, mmu-miR-29c-3p,
mmu-miR-301a-3p, mmu-miR-301b-3p, mmu-miR-302b-3p, mmu-miR-302c-3p, mmu-miR-302d-3p, mmu-miR-3064-5p, mmu-miR-3085-3p, mmu-miR-30a-5p, mmu-miR-30b-5p, mmu-miR-30c-5p, mmu-miR-30d-5p, mmu-miR-30e-5p, mmu-miR-31-5p, mmu-miR-32-5p, mmu-miR-320-3p, mmu-miR-322-5p, mmu-miR-323-3p, mmu-miR-324-5p, mmu-miR-325-3p, mmu-miR-326-3p, mmu-miR-328-3p, mmu-miR-329-3p, mmu-miR-33-5p, mmu-miR-330-5p, mmu-miR-331-3p,
mmu-miR-335-5p, mmu-miR-338-3p, mmu-miR-339-5p, mmu-miR-340-5p, mmu-miR-342-3p, mmu-miR-344d-3p, mmu-miR-344e-3p, mmu-miR-346-5p, mmu-miR-3473a, mmu-miR-34b-5p, mmu-miR-34c-5p, mmu-miR-351-5p, mmu-miR-362-5p, mmu-miR-363-3p, mmu-miR-365-3p, mmu-miR-367-3p, mmu-miR-369-3p, mmu-miR-370-3p, mmu-miR-376b-3p, mmu-miR-377-3p, mmu-miR-378a-3p, mmu-miR-379-5p, mmu-miR-381-3p, mmu-miR-382-5p, mmu-miR-384-3p,
mmu-miR-409-3p, mmu-miR-410-3p, mmu-miR-411-3p, mmu-miR-412-5p, mmu-miR-423-3p, mmu-miR-425-5p, mmu-miR-429-3p, mmu-miR-431-5p, mmu-miR-433-3p, mmu-miR-448-3p, mmu-miR-449a-5p, mmu-miR-449b, mmu-miR-449c-5p, mmu-miR-450a-5p, mmu-miR-452-3p, mmu-miR-485-5p, mmu-miR-486a-5p, mmu-miR-487b-3p, mmu-miR-488-3p, mmu-miR-489-3p, mmu-miR-490-3p, mmu-miR-491-5p, mmu-miR-493-3p, mmu-miR-495-3p, mmu-miR-497a-5p,
mmu-miR-499-5p, mmu-miR-500-3p, mmu-miR-501-3p, mmu-miR-503-5p, mmu-miR-5124b, mmu-miR-5127, mmu-miR-5129-3p, mmu-miR-532-5p, mmu-miR-539-3p, mmu-miR-542-3p, mmu-miR-543-3p, mmu-miR-544-5p, mmu-miR-5624-3p, mmu-miR-582-5p, mmu-miR-590-5p, mmu-miR-6240, mmu-miR-6339, mmu-miR-6341, mmu-miR-6342, mmu-miR-6349, mmu-miR-6353, mmu-miR-6361, mmu-miR-6367, mmu-miR-6369, mmu-miR-6370,
mmu-miR-6382, mmu-miR-6383, mmu-miR-6386, mmu-miR-6389, mmu-miR-6394, mmu-miR-6395, mmu-miR-6410, mmu-miR-6413, mmu-miR-6419, mmu-miR-6539, mmu-miR-6540-5p, mmu-miR-665-3p, mmu-miR-668-3p, mmu-miR-670-3p, mmu-miR-682, mmu-miR-6901-5p, mmu-miR-6921-5p, mmu-miR-7002-3p, mmu-miR-7003-5p, mmu-miR-7061-3p, mmu-miR-708-5p, mmu-miR-721, mmu-miR-7220-3p, mmu-miR-7239-3p, mmu-miR-760-3p,
mmu-miR-7670-3p, mmu-miR-7a-5p, mmu-miR-7b-5p, mmu-miR-876-5p, mmu-miR-877-5p, mmu-miR-882, mmu-miR-92a-3p, mmu-miR-92b-3p, mmu-miR-93-5p, mmu-miR-96-5p, mmu-miR-98-5p
